Curated Gene Ontology annotations of one organism
Evidence codes: ISS sequence or structural similarity

cytoplasm (cellular component, GO:0005737)
- HB (Anaerobic nitrite reductase): located in, ISS

nucleus (cellular component, GO:0005634)
- HB: located in, ISS

Organism: Trema andersonii
